positive regulation of locomotion (GO:0040017)
Caenorhabditis elegans, WormEnrichr library GO Biological Process GeneRIF Predicted zscore

Set type: genes predicted for the term from their co-expression with genes already linked to it

Genes (200):
aat-5, abts-3, ace-2, acy-1, acy-3, aex-3, arcp-1, atgp-1, B0198.3, bam-2, bug-1, C03H5.6, C26D10.6, C34F6.10, cab-1, camt-1, ccb-1, cccp-1, cdk-14, cdka-1, ceh-18, cest-19, cfi-1, cha-1, ckr-2,
clh-2, clip-1, cpna-5, daf-5, deb-1, dep-1, dgk-1, dgk-3, dgk-5, DH11.5, dlk-1, dmsr-1, dmsr-8, dnbp-1, dop-2, dop-5, dyc-1, dyn-1, eat-4, egl-10, egl-19, egl-2, egl-21, egl-8, exc-7,
exp-2, F10E7.9, F21D12.3, F28E10.1, F32B5.7, F54G2.1, fmil-1, frm-3, frm-8, gar-1, gar-2, gbb-1, gbb-2, gfrl-1, glc-3, gpa-7, gpcp-1, grk-2, H10E21.5, H11E01.3, hda-4, hif-1, hlh-30, ida-1, ilcr-1,
inx-1, jip-1, jnk-1, jph-1, K05F1.6, kcc-2, kcnl-1, kin-1, kin-2, kin-29, klp-4, kvs-3, lad-2, lec-3, lev-10, lfi-1, lgc-39, lgc-50, lgc-56, lge-1, lim-9, lin-14, lin-2, madd-4, marc-5,
mca-3, mec-1, mfsd-6, mgl-2, mig-39, mpz-1, mrp-1, nca-2, ncs-2, ncx-2, ncx-4, nep-11, nep-2, nep-21, nep-26, nhr-1, nlg-1, nlp-14, nrsn-1, nrx-1, nssp-70, olrn-1, pde-1, pde-4, pde-6,
pdfr-1, pghm-1, pitp-1, plc-1, pll-1, prhg-1, ptl-1, ptp-1, ptp-3, qui-1, rab-3, rbf-1, rgs-6, rhgf-1, rig-3, rig-6, rimb-1, rpy-1, sad-1, saeg-1, seb-3, shl-1, sipa-1, slo-1, slo-2,
snt-4, soc-2, spv-1, syd-1, syg-1, T12A7.2, T13H5.1, T23F2.2, T28D6.4, T28D6.5, tag-180, tax-6, tbc-16, tmc-1, tom-1, tpa-1, trk-1, trp-2, twk-2, ubc-17, unc-1, unc-10, unc-103, unc-104, unc-13,
unc-14, unc-18, unc-2, unc-36, unc-41, unc-43, unc-49, unc-53, unc-58, unc-64, unc-7, unc-73, unc-77, unc-79, unc-80, unc-82, unc-9, W05H12.1, xbx-5, Y47A7.2, Y54G2A.26, Y64G10A.7, ZC581.9, zfh-2, ZK265.7
